# TG(20:3(5Z,8Z,11Z)/20:4(5Z,8Z,11Z,14Z)/22:5(7Z,10Z,13Z,16Z,19Z))

Organism: Homo sapiens
Source: Harmonizome dataset HMDB Metabolites of Enzymes
Set type: metabolite
Association: protein-metabolite associations by manual literature curation
Measurement: association by literature curation

Genes (34):
- APOA1 (apolipoprotein A1)
- APOA4 (apolipoprotein A4)
- APOA5 (apolipoprotein A5)
- APOB (apolipoprotein B)
- APOC3 (apolipoprotein C3)
- APOE (apolipoprotein E)
- CD36 (CD36 molecule (CD36 blood group))
- CEL (carboxyl ester lipase)
- CES1 (carboxylesterase 1)
- CETP (cholesteryl ester transfer protein)
- CPT1A (carnitine palmitoyltransferase 1A)
- CPT1B (carnitine palmitoyltransferase 1B)
- CPT2 (carnitine palmitoyltransferase 2)
- DGAT1 (diacylglycerol O-acyltransferase 1)
- DGAT2 (diacylglycerol O-acyltransferase 2)
- LIPA (lipase A, lysosomal acid type)
- LIPC (lipase C, hepatic type)
- LIPE (lipase E, hormone sensitive type)
- LIPF (lipase F, gastric type)
- LIPG (lipase G, endothelial type)
- LPL (lipoprotein lipase)
- MGLL (monoglyceride lipase)
- MOGAT1 (monoacylglycerol O-acyltransferase 1)
- MOGAT2 (monoacylglycerol O-acyltransferase 2)
- MOGAT3 (monoacylglycerol O-acyltransferase 3)
- MTTP (microsomal triglyceride transfer protein)
- P4HB (prolyl 4-hydroxylase subunit beta)
- PLB1 (phospholipase B1)
- PNLIP (pancreatic lipase)
- PNLIPRP1 (pancreatic lipase related protein 1)
- PNLIPRP2 (pancreatic lipase related protein 2 (gene/pseudogene))
- PNPLA3 (patatin like domain 3, 1-acylglycerol-3-phosphate O-acyltransferase)
- PNPLA4 (patatin like domain 4, phospholipase and triacylglycerol lipase)
- SLC27A1 (solute carrier family 27 member 1)

Link: http://www.hmdb.ca/metabolites/HMDB51226
